Relations of Homo sapiens GCSAM in MSigDB transcription factor motif sets, through Pathway Commons

GCSAM has its expression controlled by STAT5A.